X-linked deafness 2
Homo sapiens, Rat Genome Database disease ontology annotations

An X-linked nonsyndromic deafness characterized by progressive conductive and sensorineural hearing loss and pathognomonic inner ear anomalies that has material basis in hemizygous or homozygous mutation in POU3F4 or upstream regulatory elements of this gene on chromosome Xq21.1.

Identifier: DOID:0111737
Synonyms: Deafness 3, conductive, with stapes fixation; Deafness, Conductive, with Stapes Fixation; DFN3; DFNX2; mixed deafness with perilymphatic gusher; Nance deafness
Parent terms: is a X-linked nonsyndromic deafness; is a Conductive Hearing Loss
Evidence codes: EXP inferred from experiment; IAGP association of genotype and phenotype

Genes annotated directly (3):
- GJB2 (gap junction protein beta 2): IAGP from ClinVar PMID:10218527; IAGP from ClinVar PMID:10544226; IAGP from ClinVar PMID:10874298; 13 more
- GJB6 (gap junction protein beta 6): IAGP from ClinVar PMID:25741868
- POU3F4 (POU class 3 homeobox 4): EXP from CTD; IAGP from ClinVar; IAGP from OMIM; 6 more
